Organism: Homo sapiens
Source: Probes & Drugs

Targets (4):
- AKT2 (AKT serine/threonine kinase 2): biochemical pActivity 6.58
- PRKACA (protein kinase cAMP-activated catalytic subunit alpha): biochemical pActivity 6.77
- PRKACB (protein kinase cAMP-activated catalytic subunit beta): biochemical pActivity 6.77
- PRKACG (protein kinase cAMP-activated catalytic subunit gamma): biochemical pActivity 6.77

Compound: PD004863
